myh14
Homo sapiens, Harmonizome dataset GeneRIF Biological Term Annotations

myosin, heavy chain 14, non-muscle. This gene encodes a member of the myosin superfamily. The protein represents a conventional non-muscle myosin; it should not be confused with the unconventional myosin-14 (MYO14). Myosins are actin-dependent motor proteins with diverse functions including regulation of cytokinesis, cell motility, and cell polarity. Mutations in this gene result in one form of autosomal dominant hearing impairment. Multiple transcript variants encoding different isoforms have been found for this gene. [provided by RefSeq, Dec 2011] (NCBI Entrez Gene Database, 79784)

Set type: biological term
Association: gene-biological term associations from literature-supported statements describing functions of genes
Measurement: association by literature curation

Genes (2):
- MYH14 (myosin heavy chain 14)
- PCDH15 (protocadherin related 15)
